Organism: Rattus norvegicus
Source: miEAA, miRWalk GO mature

microRNAs (3):
- rno-miR-29b-3p
- rno-miR-494-3p
- rno-miR-124-3p

microRNA set: GO0060135 maternal process involved in female pregnancy
